Proximal tubular cells, Kidney
Homo sapiens, singleCellBase

Subtypes: Convoluted tubule; Straight tubule
Papers: Kidney micro-organoids in suspension culture as a scalable source of Human pluripotent stem cell-derived kidney cells | Reporter_based fate mapping in Human kidney organoids confirms nephron lineage relationships and reveals synchronous nephron formation | In Vivo Developmental Trajectories of Human Podocyte Inform In Vitro Differentiation of Pluripotent Stem Cell-Derived Podocytes | Single cell census of Human kidney organoids shows reproducibility and diminished off-target cells after transplantation | Single-cell RNA sequencing of Human kidney
Tissue: Kidney

Markers, PMID 30846463 (2):
CUBN HNF4A

Markers, PMID 30858339 (4):
- CUBN (cubilin)
- HNF4A (hepatocyte nuclear factor 4 alpha)
- LRP2 (LDL receptor related protein 2)
- MT1G (metallothionein 1G)

Markers, PMID 31265809 (3):
SLC3A1, LGALS2, APOA1

Markers, PMID 31784515 (2):
- LRP2 (LDL receptor related protein 2)
- SPP1 (secreted phosphoprotein 1)

Markers, PMID 31896769 (4):
DCXR GPX3 SLC13A3 SLC34A1

Markers, PMID 31896769 (1):
- XK (X-linked Kx blood group antigen, Kell and VPS13A binding protein)

Markers, PMID 31896769 (1):
XK

Markers, PMID 32754283 (1):
- DCXR (dicarbonyl and L-xylulose reductase)

Markers, PMID 32754283 (1):
- SLC22A8 (solute carrier family 22 member 8)

Markers, PMID 32754283 (1):
SLC22A7

Markers, PMID 32754283 (1):
- SLC22A7 (solute carrier family 22 member 7)

Markers, PMID 33326782 (1):
LTL

Markers, PMID 32107344 (7):
MT1X, MT1G, MT1E, MT1H, CYB5A, APOE, PDZK1IP1
